Phenotype: increased follicle stimulating hormone level
Species: Mus musculus
Database: Mouse Genome Informatics, Mammalian Phenotype annotations of single-gene genotypes
Description: greater than expected concentration of the hormone that, in females, stimulates the graafian follicles of the ovary and assists in follicular maturation and the secretion of estradiol; in the male it stimulates the epithelium of the seminiferous tubules and is partly responsible for spermatogenesis
Identifier: MP:0005131
Synonyms: increased pituitary levels of follicle stimulating hormone; increased pituitary levels of FSH
Parent terms: is a abnormal follicle stimulating hormone level; is a increased pituitary hormone level
Child terms with annotated genes: increased circulating follicle stimulating hormone level (43)

Genes whose perturbation gives this phenotype (4):
- Fshr (follicle stimulating hormone receptor): Fshr<tm1Mha>/Fshr<tm1Mha> PMID:10803590; Fshr<tm1Saco>/Fshr<tm1Saco> PMID:11459817
- Cnr1 (cannabinoid receptor 1): Cnr1<tm1Zim>/Cnr1<tm1Zim> PMID:18833324
- Npffr1 (neuropeptide FF receptor 1): Npffr1<tm1Lex>/Npffr1<tm1Lex> PMID:24823392
- Nupr1 (nuclear protein transcription regulator 1): Nupr1<tm1Jlio>/Nupr1<tm1Jlio> PMID:18495683

Further genes annotated to more specific terms (42):
- Adrm1 (adhesion regulating molecule 1 26S proteasome ubiquitin receptor)
- Afp (alpha fetoprotein)
- Agpat1 (1-acylglycerol-3-phosphate O-acyltransferase 1)
- Ar (androgen receptor)
- Bcl2l2 (BCL2-like 2)
- Cdkn2d (cyclin dependent kinase inhibitor 2D)
- Chst8 (carbohydrate sulfotransferase 8)
- Cpeb3 (cytoplasmic polyadenylation element binding protein 3)
- Csnk1g2 (casein kinase 1, gamma 2)
- Cyp19a1 (cytochrome P450, family 19, subfamily a, polypeptide 1)
- Esr1 (estrogen receptor 1 (alpha))
- Faap100 (Fanconi anemia core complex associated protein 100)
- Fancf (Fanconi anemia, complementation group F)
- Fancl (Fanconi anemia, complementation group L)
- Foxo3 (forkhead box O3)
- Gdf9 (growth differentiation factor 9)
- Gpr3 (G-protein coupled receptor 3)
- Inha (inhibin alpha)
- Inhba (inhibin beta-A)
- Inhbb (inhibin beta-B)
- Lhcgr (luteinizing hormone/choriogonadotropin receptor)
- Lhx9 (LIM homeobox protein 9)
- Mir505 (microRNA 505)
- Mkrn3 (makorin, ring finger protein, 3)
- Npc1 (NPC intracellular cholesterol transporter 1)
- Olfm1 (olfactomedin 1)
- Pcyt1b (phosphate cytidylyltransferase 1, choline, beta isoform)
- Pik3cb (phosphatidylinositol-4,5-bisphosphate 3-kinase catalytic subunit beta)
- Plk4 (polo like kinase 4)
- Psen1 (presenilin 1)
- Ptdss2 (phosphatidylserine synthase 2)
- Ptgs2 (prostaglandin-endoperoxide synthase 2)
- Six5 (sine oculis-related homeobox 5)
- Taf4b (TATA-box binding protein associated factor 4b)
- Tgfbr3l (transforming growth factor, beta receptor III-like)
- Tmco1 (transmembrane and coiled-coil domains 1)
- Trim37 (tripartite motif-containing 37)
- Tsc22d3 (TSC22 domain family, member 3)
- Utp14b (UTP14B small subunit processome component)
- Vdr (vitamin D (1,25-dihydroxyvitamin D3) receptor)
- Xpa (xeroderma pigmentosum, complementation group A)
- Zglp1 (zinc finger, GATA-like protein 1)
